GO term: nitrate transmembrane transporter activity
Species: Rattus norvegicus
Database: Gene Ontology annotations
Description: Enables the transfer of nitrate ions (NO3-) from one side of a membrane to the other.
Identifier: GO:0015112
Parent terms: is a transmembrane transporter activity
Aspect: molecular function
Evidence codes: IBA biological aspect of ancestor; IMP mutant phenotype

Genes annotated directly (1):
- Aqp6 (aquaporin 6): enables, IMP PMID:12177001; IBA
